Gene set: FOXP1 22492998 ChIP-Seq STRATIUM Mouse
Species: Mus musculus
Database: Enrichr library ChEA 2022
Study: PMID:22492998
Set type: target genes near binding peaks of a transcription factor in ChIP experiments
Resource: https://maayanlab.cloud/chea3/

Genes (16):
Pten, Alms1, Etfdh, Bcl11b, Ldlr, Mgat2, Rlf, Tmx4, Foxp1, Pcsk2, Rpl36al, Igfbp7, Rxfp1, Mcts2, Tmem125, Acyp2
